Organism: Homo sapiens
Source: Harmonizome dataset CTD Gene-Disease Associations
Set type: disease
Association: gene-disease associations by manual literature curation
Measurement: association by literature curation

Genes (353):
IL6 CAT CASP3 RELA TP53 CYP2C9 SLC22A7 NR3C1 ABCC2 CYP1A2 TNF CYP3A4 CYP1A1 CXCL8 CYP2C19 ANGPTL4 CYP3A5 IL10 ABCB1 BAX HMGCS1 CDKN1A IGF1 DDIT3 ABCC4
BCL2 CXCL2 VEGFA JUN NFKB1 ABCC3 GSTP1 NOS2 IFNG CYP2E1 POR TGFB2 CYP2B6 MMP13 MMP9 F3 CCL2 CYP2D6 EPHX1 NQO1 ERN1 UGT1A1 FABP4 MMP3 HSP90AA1
FADS2 IFITM3 AHR IL1B CYP19A1 NR1H3 CCND1 UGT2B17 HMGB1 MYC IL1R1 S100A9 COL1A1 CLU XDH NR1I2 CIDEA GSTM1 NFE2L2 SERPINE1 BBC3 TLR2 ECI1 CKM CYP2C8
PPP3CA PPARG CCL3 LCAT PTGS2 ME1 EIF4EBP1 CDK2 EFNA1 ANXA4 WEE1 HGF CHEK1 NPAS2 AIFM2 TF ABCC1 IGF1R GSR CDK1 CCL5 NR1D1 ENDOD1 CALM1 SCD
HMOX1 AIFM1 HADH GPLD1 SOD2 DBT CTNNB1 PPP1R3B MYH7 TSPO LIMA1 IGFBP3 PRKD3 HSD3B2 ZNRF2 CAPSL AKR7A3 ORM1 APOA4 POLA2 GYS2 SDS ST13 ZEB2 SLC2A1
OR2L13 CASP9 ICAM1 ACADM EIF2AK3 ACADS CRIP2 EIF2S1 HLA-B DCT EIF1 CD36 INSR IDI1 APOA1 DNAJA2 ENPEP DBN1 G6PD SORBS1 PIK3R3 SLC2A3 SLC16A1 RRAS2 PC
FKBP5 RNF2 ASPA SHMT1 PGRMC1 FDFT1 NAT2 HRAS SQLE CTDSPL2 ENPP1 HIF1A G6PC1 EGR1 PPARGC1A PHEX ALDH1A1 PPARD CASP8 IL1A SOX17 AK2 IL2 ABCG2 HSD11B1
ATP2A2 GRIN1 LPL HSPB1 GSTA1 GLUL TGFB1 CKAP2 TMEM97 RAD51 S100A8 STMN1 CA14 ROCK1 NADK2 GPX2 ANXA2 CDT1 SUSD4 ACADL APOB EBP GADD45B STAT6 MVP
GSTA2 ACSL1 CHST11 ARSG MAPK3 GCLM RELN ITGAM TXNIP TXNRD1 MFAP5 S1PR5 IL4 ATF3 CSF1R INSIG1 ACHE BEX4 ADIPOR2 NDRG1 PHTF1 RIPOR2 TMEM47 HADHA DUT
MAPK8 SNCA VCL IKBKB PCK1 UGT2B28 CXCR4 TGIF1 ENO1 ACSL3 NT5E MCM7 SLC27A2 E2F1 CYP1B1 CBLL1 CTSB IGFBP1 TTC39A GSTM3 LEPR ATF4 CFD EIF5 ESR1
MRPL19 MAMDC2 CCNF F10 TKT GSK3B AKR1B1 DCAF11 CILK1 GPAM CXCL1 UCP2 STIP1 LIPC ABCC6 DIO1 SUV39H1 SQSTM1 BCL6 SPP1 TIMP1 RAD50 BCL2L1 COL1A2 COBL
RHBDF1 CASP7 CD9 C1S PDIA6 CYB5R1 TLCD1 F2 GADD45A RPIA FLI1 EPS15 GATA3 SH3BGRL GSTT2 TMTC2 INHBE SIGMAR1 FOS PKLR GSTO1 MRAP CCAR1 PALM2AKAP2 HSPD1
KDR FLT4 BMP5 CD38 MAP2K6 ADCY9 EIF4EBP2 ABCA1 HSPA5 JAK1 SLC5A5 LDLR COX7A1 COX8BP NHERF2 PRKCA MGLL GSTA3 CAMK2G RPA3 PLPP2 ACSM3 CYP7B1 BCAT2 RB1
UNG FMR1 SCN1A GCK GHR KLF9 MKI67 CYP27A1 IGFBP2 CYCS NDUFA5 UGT2B15 GSTA5 PPP1R14A MMP1 S100A6 PDE2A RUMY1 ELOVL6 COX7B STARD4 ZAP70 CTPS1 CTNNAL1 TOP2A
H2AX PLIN2 G0S2

Set: Lymphatic Diseases
Link: http://ctdbase.org/detail.go?type=disease&acc=MESH:D008206
